UBR5 (Homo sapiens): relations recorded in curated interaction databases

UBR5 interacts with ABHD10 (BioGRID) [PMID 33961781]; ACADM (BioGRID) [PMID 32867711]; ACTBL2 (BioGRID) [PMID 33777788]; ACTN1 (BioGRID) [PMID 33777788]; ACTN4 (BioGRID) [PMID 33777788]; ACTR1A (BioGRID) [PMID 26344197]; AFF4 (BioGRID) [PMID 35831314]; AGO2 (BioGRID) [PMID 28559278]; AKAP17A (BioGRID) [PMID 31365120]; AKT1 (BioGRID) [PMID 32867711]; AMBRA1 (BioGRID) [PMID 30166453]; ANKRD28 (IntAct/BioGRID) [PMID 24255178]; ANKRD55 (BioGRID) [PMID 31620119]; AP3D1 (BioGRID) [PMID 31365120]; AP3S2 (BioGRID) [PMID 31365120]; APC (BioGRID) [PMID 18076571]; AQR (BioGRID) [PMID 31365120]; AR (BioGRID) [PMID 32814769]; ARGLU1 (BioGRID) [PMID 31365120]; ARHGAP17 (BioGRID) [PMID 31365120]; ARL11 (BioGRID) [PMID 35844135]; ARPC1B (BioGRID) [PMID 33777788]; ARRB2 (IntAct/BioGRID) [PMID 17620599]; ASH2L (BioGRID) [PMID 33961781, 34079125]; ATMIN (BioGRID) [PMID 25092319, 30699358].
UBR5 interacts with ATOH1 (BioGRID) [PMID 27542412]; ATP6V1F (BioGRID) [PMID 22939629]; ATXN2L (BioGRID) [PMID 28689657]; AURKA (BioGRID) [PMID 32989298]; AURKB (IntAct/BioGRID) [PMID 23443559, 32707033]; AXIN1 (BioGRID) [PMID 36224534]; B2M (IntAct) [PMID 28169297]; BAG6 (BioGRID) [PMID 24981174]; BAP1 (BioGRID) [PMID 35446349]; BARD1 (BioGRID) [PMID 22990118]; BCAR1 (BioGRID) [PMID 33001583]; BICD1 (BioGRID) [PMID 28718761]; BIRC2 (IntAct/BioGRID) [PMID 23524849]; BMI1 (BioGRID) [PMID 27647897]; BRCA1 (BioGRID) [PMID 34591612]; BRD1 (BioGRID) [PMID 31753913]; BRD4 (BioGRID) [PMID 32416067]; BUB1 (IntAct/BioGRID) [PMID 20360068, 28689657]; BUB1B (IntAct/BioGRID) [PMID 25833949, 28689657, 32707033, 32867711, 35217622]; BUB3 (BioGRID) [PMID 25833949, 26438829, 31365120, 32867711, 35217622]; C19orf48P (BioGRID) [PMID 33961781]; C1QBP (BioGRID) [PMID 25833949]; C1orf115 (BioGRID) [PMID 33961781]; CAAP1 (BioGRID) [PMID 31365120]; CAD (BioGRID) [PMID 26344197, 32867711].
UBR5 interacts with CALM1 (BioGRID) [PMID 17696464]; CALM2 (BioGRID) [PMID 17696464]; CALM3 (BioGRID) [PMID 17696464]; CALR3 (IntAct/BioGRID) [PMID 26186194, 28514442, 33961781]; CAMK2D (IntAct) [PMID 29426014]; CAMK4 (IntAct/BioGRID) [PMID 32707033]; CAPZA1 (BioGRID) [PMID 33777788]; CAPZB (BioGRID) [PMID 33777788, 35271311]; CAVIN1 (BioGRID) [PMID 35831314]; CCDC8 (BioGRID) [PMID 24711643]; CCNF (BioGRID) [PMID 36114006]; CCNL1 (BioGRID) [PMID 31365120]; CCNL2 (BioGRID) [PMID 31365120]; CCP110 (BioGRID) [PMID 28242748]; CCT4 (BioGRID) [PMID 33777788]; CD74 (IntAct/BioGRID) [PMID 30833792]; CDC20 (BioGRID) [PMID 25833949, 35217622]; CDC5L (BioGRID) [PMID 35831314]; CDC73 (BioGRID) [PMID 35551175]; CDK1 (BioGRID) [PMID 32867711]; CDK12 (BioGRID) [PMID 31365120]; CDK9 (BioGRID) [PMID 21127351]; CDKN1A (BioGRID) [PMID 23443559]; CEBPA (BioGRID) [PMID 33122826]; CEBPD (IntAct/DIP/BioGRID) [PMID 20805509].
UBR5 interacts with CEP250 (BioGRID) [PMID 23443559]; CEP78 (BioGRID) [PMID 28242748, 28689657, 29724823]; CFAP20 (BioGRID) [PMID 31365120]; CFTR (IntAct/BioGRID) [PMID 26618866]; CHEK2 (BioGRID) [PMID 17074762]; CHERP (BioGRID) [PMID 31365120]; CHMP4B (BioGRID) [PMID 31586073]; CIB1 (BioGRID/HPRD) [PMID 12011095]; CIP2A (BioGRID) [PMID 34145035]; CLK3 (IntAct/BioGRID) [PMID 32707033]; COP1 (BioGRID) [PMID 37689310]; COQ8A (IntAct/BioGRID) [PMID 32707033]; CPSF1 (BioGRID) [PMID 29395067]; CRY2 (BioGRID) [PMID 25756610]; CSAG1 (IntAct) [PMID 32761762]; CSAG2 (IntAct) [PMID 32761762]; CSAG3 (IntAct) [PMID 32761762]; CSPP1 (BioGRID) [PMID 29742019]; CTDP1 (IntAct/BioGRID) [PMID 31240132]; CTNNB1 (IntAct/BioGRID) [PMID 21118991, 28689657, 32914356]; CTPS1 (BioGRID) [PMID 32867711]; CUL1 (BioGRID) [PMID 34237211]; CUL3 (IntAct/BioGRID) [PMID 21145461, 35563538]; DBN1 (BioGRID) [PMID 33777788]; DCAF1 (BioGRID) [PMID 19287380, 35831314].
UBR5 interacts with DCAF12 (BioGRID) [PMID 37689310]; DCAF15 (BioGRID) [PMID 31452512]; DCAF4 (BioGRID) [PMID 37689310]; DCLK2 (IntAct/BioGRID) [PMID 32707033]; DDB1 (BioGRID) [PMID 19287380, 35831314]; DDX23 (BioGRID) [PMID 35831314]; DDX28 (IntAct/BioGRID) [PMID 28514442, 33961781]; DDX39B (BioGRID) [PMID 31365120]; DDX41 (BioGRID) [PMID 31365120]; DDX46 (BioGRID) [PMID 31365120]; DDX60 (IntAct/BioGRID) [PMID 30833792]; DEPTOR (BioGRID) [PMID 35216969]; DHX15 (BioGRID) [PMID 31365120]; DHX40 (BioGRID) [PMID 34079125]; DIS3 (BioGRID) [PMID 32867711]; DISC1 (IntAct/BioGRID) [PMID 29961565, 31413325]; DKC1 (BioGRID) [PMID 31365120]; DNAJC16 (BioGRID) [PMID 33957083]; DNAJC28 (BioGRID) [PMID 33957083]; DNAJC30 (BioGRID) [PMID 33957083]; DPF3 (BioGRID) [PMID 26582913]; DPPA4 (BioGRID) [PMID 26687479]; DPY30 (BioGRID) [PMID 31365120]; DSN1 (IntAct/BioGRID) [PMID 26496610]; DSP (BioGRID) [PMID 33777788].
UBR5 interacts with DUSP2 (BioGRID) [PMID 28675297]; DUSP26 (BioGRID) [PMID 27432908, 28675297]; DYRK2 (IntAct/BioGRID) [PMID 19287380, 28242748, 32707033]; ECRG4 (BioGRID) [PMID 28856538]; EEF1A1 (BioGRID/HPRD) [PMID 12840015, 26344197, 35831314]; EEF1A2 (BioGRID) [PMID 33777788]; EEF1G (BioGRID/HPRD) [PMID 12840015, 35831314]; EFTUD2 (BioGRID) [PMID 28515276, 35831314]; EGLN3 (BioGRID) [PMID 26972000]; EHD4 (BioGRID) [PMID 31365120]; EIF3I (BioGRID) [PMID 26344197]; EIF4A1 (BioGRID) [PMID 32867711]; EIF4A3 (BioGRID) [PMID 31365120]; EIF5B (BioGRID) [PMID 31365120]; ENO1 (BioGRID) [PMID 32867711]; ENTREP1 (IntAct) [PMID 34927784]; ERG (BioGRID) [PMID 27626314]; ERLIN2 (BioGRID) [PMID 31365120]; ERN2 (IntAct/BioGRID) [PMID 32707033]; EYA3 (BioGRID) [PMID 28675297]; F9 (IntAct/BioGRID) [PMID 28514442, 33961781]; FAF2 (IntAct/BioGRID) [PMID 18775313]; FANCD2 (DIP/BioGRID) [PMID 20805509, 31365120]; FBXO38 (BioGRID) [PMID 30804394]; FBXO7 (BioGRID) [PMID 27503909].
UBR5 interacts with FBXW11 (BioGRID) [PMID 25515538]; FBXW5 (BioGRID) [PMID 33961781]; FGF11 (BioGRID) [PMID 28027390]; FHIP1B (IntAct) [PMID 34882091]; FMR1 (IntAct) [PMID 31413325]; FOXB1 (IntAct/BioGRID) [PMID 25609649]; FOXG1 (IntAct/BioGRID) [PMID 25609649]; FOXJ2 (IntAct/BioGRID) [PMID 25609649]; FZR1 (BioGRID) [PMID 33306668]; GABRA1 (BioGRID) [PMID 36030824]; GAR1 (BioGRID) [PMID 31365120, 33777788]; GCN1 (BioGRID) [PMID 32867711]; GEMIN5 (IntAct/BioGRID) [PMID 26496610]; GKN1 (BioGRID) [PMID 27590582]; GRWD1 (BioGRID) [PMID 29991511]; GSK3A (BioGRID) [PMID 36779422]; GSK3B (IntAct/BioGRID) [PMID 21118991, 36779422]; GSPT1 (BioGRID) [PMID 21726813]; GSPT2 (BioGRID) [PMID 21726813]; GTF2E2 (BioGRID) [PMID 17643375]; GTF2F2 (BioGRID) [PMID 26344197]; H2AC4 (BioGRID) [PMID 31586398]; H2AC8 (BioGRID) [PMID 31586398]; H2AZ2 (BioGRID) [PMID 33777788]; HDAC1 (BioGRID) [PMID 34709266].
UBR5 interacts with HDAC11 (IntAct/BioGRID) [PMID 23752268]; HMGXB4 (BioGRID) [PMID 31365120]; HNRNPLL (IntAct/BioGRID) [PMID 28514442]; HNRNPU (BioGRID/HPRD) [PMID 12840015, 35831314]; HOOK1 (BioGRID) [PMID 28718761]; HSPA5 (BioGRID/HPRD) [PMID 12840015, 35831314]; HTRA2 (IntAct/BioGRID) [PMID 31617661]; IFIH1 (IntAct) [PMID 29251827]; IGBP1 (BioGRID) [PMID 20544796, 24145130]; IGFL3 (BioGRID) [PMID 33961781]; ILK (IntAct/BioGRID) [PMID 32707033]; IMMP2L (IntAct/BioGRID) [PMID 31617661]; IPO11 (BioGRID) [PMID 31365120]; IPO4 (DIP) [PMID 20805509]; IRS4 (BioGRID) [PMID 32867711]; JAK3 (IntAct/BioGRID) [PMID 26496610, 32707033]; KATNA1 (BioGRID) [PMID 19287380]; KDM1A (BioGRID) [PMID 34709266]; KIF14 (BioGRID) [PMID 31586073]; KIF20A (BioGRID) [PMID 31586073]; KIF23 (BioGRID) [PMID 31586073]; KIF2A (IntAct/BioGRID) [PMID 26496610]; KLHDC4 (BioGRID) [PMID 31365120]; KPNA1 (BioGRID/HPRD) [PMID 12011095]; KPNA2 (HPRD) [PMID 12011095].
UBR5 interacts with KPNB1 (HPRD) [PMID 12011095]; LATS2 (IntAct/BioGRID) [PMID 32707033]; LIMK2 (IntAct/BioGRID) [PMID 32707033]; LIN28A (IntAct) [PMID 34816099]; LMBR1L (BioGRID) [PMID 31073040]; LUC7L (BioGRID) [PMID 31365120]; LUC7L2 (BioGRID) [PMID 31365120]; LUC7L3 (BioGRID) [PMID 31365120]; LYZL1 (IntAct/BioGRID) [PMID 28514442, 33961781]; MAD2L1 (BioGRID) [PMID 35217622]; MAF (BioGRID) [PMID 32842143]; MAGED1 (IntAct/BioGRID) [PMID 17353931]; MAGOHB (BioGRID) [PMID 31365120]; MAP2K7 (IntAct/BioGRID) [PMID 32707033]; MAP3K13 (IntAct/BioGRID) [PMID 32707033]; MAP3K2 (IntAct/BioGRID) [PMID 32707033]; MAP4K1 (IntAct/BioGRID) [PMID 32707033]; MAPK1 (BioGRID/HPRD) [PMID 12594221]; MAPK3 (BioGRID) [PMID 12594221]; MAPK6 (IntAct/BioGRID) [PMID 26972000]; MARCHF5 (BioGRID) [PMID 34964862]; MAST1 (IntAct/BioGRID) [PMID 32707033]; MATR3 (BioGRID/HPRD) [PMID 12840015, 35831314]; MCM2 (BioGRID) [PMID 31586398]; MCRS1 (IntAct/BioGRID) [PMID 17353931, 23069210].
UBR5 interacts with MDC1 (BioGRID) [PMID 30179224]; MED14 (BioGRID) [PMID 31365120]; MED19 (IntAct/BioGRID) [PMID 15175163, 31365120]; MED26 (IntAct) [PMID 15175163]; MED4 (BioGRID) [PMID 31365120]; MED6 (BioGRID) [PMID 31365120]; MEN1 (BioGRID) [PMID 23508102]; METTL14 (BioGRID) [PMID 36597993]; METTL3 (IntAct/BioGRID) [PMID 29507755]; MIF (BioGRID) [PMID 35271311]; MINDY4 (BioGRID) [PMID 29795372]; MINK1 (IntAct/BioGRID) [PMID 32707033]; MKNK1 (IntAct/BioGRID) [PMID 32707033]; MMP19 (BioGRID) [PMID 33961781]; MMS19 (BioGRID) [PMID 31365120]; MOAP1 (BioGRID) [PMID 27721409]; MOB2 (BioGRID) [PMID 37536630]; MOB3C (BioGRID) [PMID 37536630]; MOB4 (BioGRID) [PMID 37536630]; MRFAP1 (BioGRID) [PMID 22038470]; MRPL4 (BioGRID) [PMID 26186194]; MRPS18B (BioGRID) [PMID 22939629]; MRS2 (BioGRID) [PMID 25833949]; MSH2 (BioGRID) [PMID 35831314]; MSH6 (BioGRID) [PMID 32867711].
UBR5 interacts with MTM1 (BioGRID) [PMID 28675297]; MTMR7 (BioGRID) [PMID 28675297]; MTOR (BioGRID) [PMID 32867711]; MYC (BioGRID) [PMID 29467282, 32029551, 33208877, 36708875]; MYH4 (BioGRID) [PMID 33777788]; MYL6 (BioGRID) [PMID 33777788]; NAT10 (BioGRID) [PMID 31365120]; NBEAL2 (IntAct) [PMID 29187380]; NBN (BioGRID) [PMID 30699358]; NCOA1 (BioGRID) [PMID 16051665]; NCOA2 (BioGRID) [PMID 16051665]; NES (IntAct/BioGRID) [PMID 26496610]; NHP2 (BioGRID) [PMID 31365120]; NINL (BioGRID) [PMID 26485645]; NLRP3 (BioGRID) [PMID 25594175]; NMT1 (BioGRID) [PMID 31365120]; NOLC1 (BioGRID) [PMID 35831314]; NONO (BioGRID) [PMID 27647897]; NOP10 (BioGRID) [PMID 31365120]; NR1I2 (BioGRID) [PMID 24438055]; NRDE2 (BioGRID) [PMID 31365120]; NUAK1 (IntAct/BioGRID) [PMID 32707033]; NUP43 (BioGRID) [PMID 37689310]; OTUD5 (BioGRID) [PMID 30508113]; OTUD6A (BioGRID) [PMID 35768646].
UBR5 interacts with P4HA3 (IntAct/BioGRID) [PMID 28514442, 33961781]; PABPC1 (BioGRID) [PMID 20096703, 31365120]; PABPC4 (BioGRID) [PMID 31365120]; PAIP1 (BioGRID/HPRD) [PMID 11287654, 21726813]; PAIP2 (IntAct/BioGRID/HPRD) [PMID 16601676, 21726813, 26224628]; PAK1 (IntAct/BioGRID) [PMID 31980649]; PAXBP1 (BioGRID) [PMID 31365120]; PC (BioGRID) [PMID 32867711]; PCBP1 (BioGRID) [PMID 31365120]; PCID2 (BioGRID) [PMID 31365120]; PCK1 (BioGRID) [PMID 21726808, 30552140]; PCNA (BioGRID) [PMID 31586398]; PDGFD (IntAct/BioGRID) [PMID 28514442, 33961781]; PDHB (BioGRID) [PMID 32867711]; PFKL (BioGRID/HPRD) [PMID 12840015, 32867711, 35831314]; PGK1 (BioGRID) [PMID 33777788]; PGR (BioGRID/HPRD) [PMID 12011095]; PGRMC1 (BioGRID) [PMID 31067491]; PHB1 (BioGRID) [PMID 33777788]; PHF21A (BioGRID) [PMID 34709266]; PIH1D1 (IntAct) [PMID 24656813]; PIK3R1 (BioGRID) [PMID 26839216]; PKN3 (IntAct/BioGRID) [PMID 32707033]; PLEKHA4 (BioGRID) [PMID 31091453]; PLK1 (IntAct/BioGRID) [PMID 25659891, 32707033].
UBR5 interacts with PMEL (BioGRID) [PMID 31365120]; PMS1 (BioGRID) [PMID 17148452]; PMS2 (BioGRID) [PMID 17148452]; PNMA2 (BioGRID) [PMID 33961781]; POGLUT1 (IntAct/BioGRID) [PMID 28514442]; POLD1 (BioGRID) [PMID 31586398]; POLDIP3 (BioGRID) [PMID 33777788]; POLH (BioGRID) [PMID 31586398]; POLR1F (BioGRID) [PMID 31365120]; POU5F1 (BioGRID) [PMID 26687479]; PPAN (IntAct/BioGRID) [PMID 28514442]; PPARG (BioGRID) [PMID 30699358]; PPEF1 (IntAct/BioGRID) [PMID 28330616]; PPIL4 (BioGRID) [PMID 31365120]; PPL (BioGRID) [PMID 33961781]; PPP1CA (BioGRID) [PMID 29764992]; PPP1CC (BioGRID) [PMID 32867711]; PRKACG (IntAct/BioGRID) [PMID 32707033]; PRKAG3 (IntAct/BioGRID) [PMID 32707033]; PRKD2 (BioGRID) [PMID 30652415]; PRKDC (BioGRID) [PMID 31365120, 32867711]; PRKN (BioGRID) [PMID 35256949]; PRMT2 (IntAct/BioGRID) [PMID 28514442]; PRP4K (BioGRID) [PMID 31365120]; PRPF38B (BioGRID) [PMID 31365120].
UBR5 interacts with PRPF40A (BioGRID) [PMID 31365120]; PRPF8 (BioGRID) [PMID 31365120, 35831314]; PRSS37 (IntAct/BioGRID) [PMID 28514442, 33961781]; PSKH1 (IntAct/BioGRID) [PMID 32707033]; PSKH2 (IntAct/BioGRID) [PMID 32707033]; PSMB2 (BioGRID) [PMID 32723828]; PSMC2 (BioGRID) [PMID 26344197]; PTDSS1 (BioGRID) [PMID 31365120]; PTP4A3 (BioGRID) [PMID 28675297]; PUF60 (BioGRID) [PMID 31365120]; PYGO1 (BioGRID) [PMID 28689657]; PYHIN1 (BioGRID) [PMID 28077445]; RANBP1 (BioGRID) [PMID 28689657]; RANGAP1 (BioGRID) [PMID 26344197, 28689657]; RBM25 (BioGRID) [PMID 31365120]; RBM39 (BioGRID) [PMID 31365120]; RCOR1 (BioGRID) [PMID 33961781, 34709266]; RECQL4 (BioGRID) [PMID 29229926]; RECQL5 (BioGRID) [PMID 19270065]; RELA (IntAct) [PMID 14743216]; RHOG (BioGRID) [PMID 31871319]; RICTOR (BioGRID) [PMID 32867711]; RIGI (BioGRID) [PMID 32513696]; RING1 (BioGRID) [PMID 27647897]; RMND5A (BioGRID) [PMID 29911972].
UBR5 interacts with RNF113A (BioGRID) [PMID 35819319]; RNF168 (IntAct/BioGRID) [PMID 22884692]; RNF2 (BioGRID) [PMID 27647897]; RNF38 (BioGRID) [PMID 30836988]; RNF43 (BioGRID) [PMID 35676246]; RNPS1 (BioGRID) [PMID 31365120]; RPL14 (BioGRID) [PMID 33777788]; RPL29 (BioGRID) [PMID 31365120]; RPL30 (BioGRID) [PMID 31365120]; RPL35 (BioGRID) [PMID 31365120]; RPL8 (BioGRID) [PMID 33777788]; RPS11 (BioGRID) [PMID 33777788]; RPS15A (BioGRID) [PMID 33777788]; RPS2 (BioGRID) [PMID 33777788]; RPS27A (BioGRID) [PMID 31365120]; RPS6KA1 (BioGRID) [PMID 28559278]; RPS6KL1 (IntAct/BioGRID) [PMID 32707033]; RPS9 (BioGRID) [PMID 33777788]; RPTOR (BioGRID) [PMID 32867711]; RRP1B (BioGRID) [PMID 33777788]; RUVBL2 (BioGRID) [PMID 33777788]; SAP18 (BioGRID) [PMID 31365120]; SARNP (BioGRID) [PMID 31365120]; SATB1 (BioGRID) [PMID 20351170]; SEC61B (HPRD) [PMID 12840015].
UBR5 interacts with SEM1 (IntAct/BioGRID) [PMID 24811749]; SERINC5 (BioGRID) [PMID 35474067]; SET (BioGRID) [PMID 26344197]; SFPQ (HPRD) [PMID 12840015]; SFSWAP (BioGRID) [PMID 31365120]; SIRT6 (BioGRID) [PMID 24169447, 34244565]; SIRT7 (BioGRID) [PMID 22586326]; SLC16A1 (BioGRID) [PMID 31365120]; SLC25A11 (BioGRID) [PMID 33777788]; SLC25A3 (BioGRID) [PMID 32867711]; SLC25A5 (BioGRID) [PMID 32867711]; SLX4 (IntAct) [PMID 19596235]; SMAD2 (IntAct/BioGRID/HPRD) [PMID 15231748]; SMC1A (BioGRID) [PMID 32867711]; SMU1 (BioGRID) [PMID 29507117]; SNORA5A (BioGRID) [PMID 31365120]; SNORA73A (BioGRID) [PMID 31365120]; SNRNP200 (BioGRID) [PMID 35831314]; SNRNP27 (BioGRID) [PMID 31365120]; SNRNP40 (BioGRID) [PMID 37689310]; SNRPD1 (BioGRID) [PMID 31365120]; SNRPD2 (BioGRID) [PMID 31365120]; SNRPE (BioGRID) [PMID 31365120]; SNW1 (BioGRID/HPRD) [PMID 12840015, 35831314]; SON (BioGRID) [PMID 31365120].
UBR5 interacts with SOX2 (IntAct/BioGRID) [PMID 23667531, 30894683]; SPAG5 (DIP) [PMID 20805509]; SPDL1 (BioGRID) [PMID 30258100]; SPOUT1 (BioGRID) [PMID 31365120]; SPRTN (BioGRID) [PMID 23254330]; SPTAN1 (BioGRID) [PMID 33777788]; SPTBN1 (BioGRID) [PMID 33777788]; SREK1 (BioGRID) [PMID 31365120]; SRRM1 (BioGRID) [PMID 31365120]; SRSF1 (BioGRID) [PMID 26344197]; SRSF10 (BioGRID) [PMID 31365120]; SRSF2 (BioGRID) [PMID 31365120]; SRSF4 (BioGRID) [PMID 31365120]; SSB (BioGRID) [PMID 31365120]; SSRP1 (BioGRID) [PMID 27647897]; STX11 (IntAct/BioGRID) [PMID 28514442]; SUB1 (BioGRID) [PMID 27647897, 31365120]; SUPT16H (BioGRID) [PMID 27647897, 30508113]; SUPT5H (BioGRID) [PMID 27647897, 29395067]; SURF4 (BioGRID) [PMID 31365120]; SYMPK (BioGRID) [PMID 29395067]; TAF1 (BioGRID) [PMID 31365120]; TAF2 (BioGRID) [PMID 31365120]; TAF8 (BioGRID) [PMID 31365120]; TARS2 (BioGRID) [PMID 32867711].
UBR5 interacts with TBK1 (IntAct) [PMID 29251827]; TCEA1 (BioGRID) [PMID 17643375, 21127351]; TCF7L2 (BioGRID) [PMID 28689657]; TCP1 (BioGRID) [PMID 33777788]; TERT (BioGRID) [PMID 23362280]; TESK2 (IntAct/BioGRID) [PMID 32707033]; TEX10 (BioGRID) [PMID 31365120]; TFIP11 (BioGRID) [PMID 31365120]; TIPARP (BioGRID) [PMID 35439318]; TLE3 (BioGRID) [PMID 28689657]; TMEM33 (BioGRID) [PMID 31365120]; TMEM79 (BioGRID) [PMID 32924931]; TNFRSF10A (IntAct/BioGRID) [PMID 30833792]; TNIK (IntAct) [PMID 31413325]; TNRC6A (BioGRID) [PMID 21726813, 28559278]; TNS3 (BioGRID) [PMID 28675297]; TOB1 (BioGRID) [PMID 21726813]; TOB2 (BioGRID) [PMID 21726813]; TOLLIP (BioGRID) [PMID 33545068]; TOP1 (BioGRID) [PMID 31365120]; TOPBP1 (BioGRID/HPRD) [PMID 11714696]; TP53 (BioGRID) [PMID 21383020, 23443559, 28689657]; TP53BP1 (IntAct/BioGRID) [PMID 29656893]; TPD52L1 (BioGRID) [PMID 26344197]; TPTE2 (BioGRID) [PMID 28675297].
UBR5 interacts with TRA2A (BioGRID) [PMID 31365120]; TRAP1 (BioGRID) [PMID 33777788]; TRIM14 (BioGRID) [PMID 29053956]; TRIM25 (BioGRID) [PMID 29117863]; TRIM26 (DIP) [PMID 20805509]; TRIM28 (BioGRID) [PMID 29955894, 32867711]; TRIM37 (BioGRID) [PMID 32908313]; TRIM67 (BioGRID) [PMID 36215168]; TSSK6 (IntAct/BioGRID) [PMID 32707033]; TTC7A (IntAct/BioGRID) [PMID 33122718]; TTN (BioGRID) [PMID 31365120]; TUBB (BioGRID/HPRD) [PMID 12840015, 35831314]; TUBB4A (HPRD) [PMID 12840015]; TUBB6 (BioGRID) [PMID 32867711]; TUBG1 (BioGRID) [PMID 23443559, 32867711]; TUBGCP3 (BioGRID) [PMID 23443559]; TULP3 (BioGRID) [PMID 33187986]; TXN2 (BioGRID) [PMID 21726813]; TXNIP (BioGRID) [PMID 29378950]; U2AF1 (BioGRID) [PMID 31365120]; U2AF2 (BioGRID) [PMID 31365120]; U2SURP (BioGRID) [PMID 31365120]; UBAP2L (BioGRID) [PMID 27647897]; UBC (BioGRID) [PMID 17897937, 28190767]; UBE2A (BioGRID) [PMID 11714696].
UBR5 interacts with UBE2B (BioGRID) [PMID 11714696]; UBE2D1 (BioGRID) [PMID 22939629]; UBE2D2 (BioGRID) [PMID 11714696, 19287380, 21127351, 23027739, 26949039, 29643511 and 2 more]; UBE2D3 (BioGRID) [PMID 11714696, 32029551]; UBE2E1 (IntAct) [PMID 19549727]; UBE2E2 (IntAct) [PMID 19549727]; UBE2E3 (IntAct) [PMID 19549727]; UBE2L3 (BioGRID) [PMID 11714696, 28689657, 29378950, 29643511]; UBE2O (BioGRID) [PMID 35831314]; UBE3A (BioGRID) [PMID 29511261]; UBXN1 (IntAct/BioGRID) [PMID 18775313]; UBXN7 (IntAct/BioGRID) [PMID 18775313]; UHMK1 (IntAct/BioGRID) [PMID 32707033]; UPF1 (BioGRID) [PMID 31365120]; UQCRC2 (BioGRID) [PMID 26344197]; USP49 (IntAct/BioGRID) [PMID 19615732]; UTP15 (BioGRID) [PMID 22939629]; VCP (IntAct/BioGRID) [PMID 18775313, 23383273]; VHL (BioGRID) [PMID 21942715]; VIM (BioGRID) [PMID 32867711]; VIRMA (BioGRID) [PMID 29507755]; WDR43 (BioGRID) [PMID 22939629]; WDR48 (IntAct/BioGRID) [PMID 19615732, 28689657]; WDR5 (BioGRID) [PMID 33472061]; WNK1 (BioGRID) [PMID 35442829].
UBR5 interacts with WTAP (IntAct/BioGRID) [PMID 29507755]; XPNPEP3 (BioGRID) [PMID 25833949]; XPO1 (DIP/BioGRID) [PMID 20805509, 26673895, 31365120]; XRCC3 (IntAct/BioGRID) [PMID 26496610]; XRN2 (BioGRID) [PMID 29395067]; ZBED10P (BioGRID) [PMID 33961781]; ZBTB38 (BioGRID) [PMID 29490077]; ZBTB7A (BioGRID) [PMID 26446488]; ZCCHC17 (BioGRID) [PMID 31365120]; ZCCHC3 (BioGRID) [PMID 31365120]; ZNF207 (BioGRID) [PMID 26438829]; ZNF622 (BioGRID) [PMID 31365120]; ZNF746 (BioGRID) [PMID 25315684]; ZNF750 (BioGRID) [PMID 25228645]; ZRANB1 (BioGRID) [PMID 35944360]; ZUP1 (BioGRID) [PMID 29476094, 29563501, 29576527].
UBR5 is in a complex with ABCF2 (CORUM) [PMID 12840015]; CDC5L (CORUM) [PMID 12840015]; DCAF1 (CORUM) [PMID 19287380]; DDB1 (CORUM) [PMID 12840015, 19287380]; DDX23 (CORUM) [PMID 12840015]; DYRK2 (CORUM) [PMID 19287380]; EEF1A1 (CORUM) [PMID 12840015]; EEF1G (CORUM) [PMID 12840015]; EFTUD2 (CORUM) [PMID 12840015]; HNRNPU (CORUM) [PMID 12840015]; HSPA5 (CORUM) [PMID 12840015]; MATR3 (CORUM) [PMID 12840015]; MSH2 (CORUM) [PMID 12840015]; PFKL (CORUM) [PMID 12840015]; PRPF8 (CORUM) [PMID 12840015]; SFPQ (CORUM) [PMID 12840015]; SNRNP200 (CORUM) [PMID 12840015]; SNW1 (CORUM) [PMID 12840015]; TUBB (CORUM) [PMID 12840015].